Organism: Rattus norvegicus
Source: miEAA, miRWalk GO mature

microRNAs (3):
rno-let-7d-5p, rno-miR-29b-3p, rno-miR-133a-3p

microRNA set: GO0007601 visual perception
